Organism: Homo sapiens
Source: Alliance of Genome Resources disease annotations
Evidence codes: IAGP association of genotype and phenotype; IDA direct assay; IEP expression pattern

Associated genes (5):
- HBB (hemoglobin subunit beta): implicated, IDA PMID:38296292
- TLR3 (toll like receptor 3): implicated, IAGP PMID:39861824
- TLR7 (toll like receptor 7): marker, IEP PMID:38868379; IEP PMID:33780352 | implicated, IAGP PMID:39861824
- TLR8 (toll like receptor 8): marker, IEP PMID:38868379 | implicated, IAGP PMID:39861824
- VDR (vitamin D receptor): implicated, IAGP PMID:35861117

Shown not to apply (2):
- VDR : not implicated, IAGP PMID:35861117
- GC (GC vitamin D binding protein): not implicated, IAGP PMID:35861117

Disease: severe COVID-19
A COVID-19 that is characterized by any of (1) Oxygen saturation < 90% on room air, (2) Respiratory rate > 30 breaths/min in adults and children > 5 years old, ≥ 60 breaths/min in children < 2 months old, ≥ 50 in children 2–11 months old, and ≥ 40 in children 1–5 years old, or (3) signs of severe respiratory distress (accessory muscle use, inability to complete full sentences, and, in children, very severe chest wall indrawing, grunting, central cyanosis, or presence of any other general danger signs.
Identifier: DOID:0081013
Synonyms: severe COVID19; severe SARS-CoV-2 infection
Parent terms: is a COVID-19
